Organism: Saccharomyces cerevisiae S288C
Source: Gene Ontology annotations
Aspect: biological process
Evidence codes: IBA biological aspect of ancestor; IMP mutant phenotype; RCA reviewed computational analysis

Genes annotated directly (3):
- ALO1 (D-arabinono-1,4-lactone oxidase): involved in, IMP PMID:10094636; RCA
- ARA1 (D-arabinose 1-dehydrogenase (NAD(P)(+)) ARA1): involved in, RCA
- ARA2 (D-arabinose 1-dehydrogenase (NAD(P)(+)) ARA2): involved in, IMP PMID:17097644; IBA; RCA

GO term: dehydro-D-arabinono-1,4-lactone biosynthetic process
The chemical reactions and pathways resulting in the formation of dehydro-D-arabinono-1,4-lactone, the gamma-lactone (5R)-3,4-dihydroxy-5-(hydroxymethyl)furan-2(5H)-one.
Identifier: GO:0070485
Synonyms: dehydro-D-arabinono-1,4-lactone anabolism; dehydro-D-arabinono-1,4-lactone biosynthesis; dehydro-D-arabinono-1,4-lactone formation; dehydro-D-arabinono-1,4-lactone synthesis
Parent terms: is a lactone biosynthetic process
